Organism: Xenopus tropicalis
Source: Gene Ontology annotations
Aspect: biological process
Evidence codes: IEA electronic annotation

Genes annotated directly: acts upstream of or within, IEA (4):
LOC116407651, LOC116407760, LOC116407761, LOC116407762

GO term: cytolysis in another organism
The killing by an organism of a cell in another organism by means of the rupture of cell membranes and the loss of cytoplasm.
Identifier: GO:0051715
Synonyms: cytolysis in other organism; cytolysis of cells of another organism
Parent terms: is a cytolysis; is a killing of cells of another organism
